mmu-miR-6950-5p
Mus musculus, DIANA-TarBase v9

Targets supported by HITS-CLIP (7):
Myh9 Prkaa1 Rab11b Khnyn Ilkap Lgmn Nsd1
